Organism: Homo sapiens
Source: GTRD 20.06 (part 4 of 6)
Method: at least one ChIP-seq meta-cluster of the factor in the promoter, -1000 to +100 bp from the transcription start site

Bound genes, continued:
OSGIN1, IRF2BP2, TIRAP-AS1, PRCC, MRPL58, CCDC38, PRR20C, LOC102724087, DYRK1A, BAP1, RASGEF1A, GPALPP1, NECTIN1-AS1, OR9G1, ATP6V0C, RAVER2, FAM167A, ENSG00000260170, MTCH2, TBC1D30, ANKRD30B, ADGRB3, ENSG00000253660, SLC7A5P1, AAAS,
HACL2, IDH3B, ENSG00000280187, RHPN1-AS1, RAB4B, RPGR, ASPH, SCARB1, ENSG00000267140, RPL34P16, DRC4, NAPG, ENSG00000229751, ENSG00000173954, MT-TF, TCAIM, SRRM2-AS1, FRG1-DT, HSP90AB1, TASOR2, TMEM246-AS1, TTI1, PKP4, ANKRD13B, ENSG00000239941,
CD7, UBE2Q2P2, MIR9-1, ENSG00000259130, TBXAS1, ENSG00000267280, PLAGL1, B4GAT1, ADD3, RHOT2, NUAK2, ENSG00000249085, UBE2E2-DT, ZNF317P1, NR4A2, GTPBP8, ENSG00000224309, ENSG00000237065, LZTR1, CDC25B, CITED1, ENSG00000267552, VPS33B-DT, MKLN1, FNIP2,
NCAM1, MRNIP-DT, SERPINH1, AL451085.1, SLFN12, LOC105369885, ENSG00000229947, TUFM, AC004494.1, ENSG00000267047, MAN2A2, RPL21P80, EIF2B4, VKORC1, FOXN3, ABCF3, CCDC181, ZNHIT1, ENSG00000230964, ZNF699, WDR74, GRM2, PTTG1IP, TRBV7-9, RAI2,
ENSG00000233547, ENSG00000259467, PIN1, KCNH1, VASH2, MVD, TRIAP1, EPS15L1, RAI1, ARID1A, RRM2, CERS2, ESRRG, AC117394.2, ZNF341-AS1, GDPGP1, RITA1, AC004948.1, MIR4999, TMEM168, TUT7, TRPT1, ENSG00000262583, SFT2D1, SNAPC3,
HSPA4, OLA1, C1orf87, STMN3, COG7, ACE2, USP2-AS1, LINC02971, RBPMS-AS1, ZNF419, ENSG00000248334, ERCC6L2, ZBTB1, RNF41, AC093503.1, LINC02739, IFT80, EIF5A2, GCHFR, TOX-DT, ENSG00000196741, ZFX-AS1, MIR4515, PGP, ATG14,
BRD10, LINC03015, POLR3B, MBD3, FKBP11, SYMPK, ELOAP1, ZNF221, ERAP1, POLR2H, SAMD4A, LOC105376060, PSMD14, SPICE1, DZIP1, ENSG00000250256, PCMTD2, TMEM98, LRRC4B, LINC02193, RPA1, RGS7, GEMIN4, LPAR5, INHBE,
MESP1, XPO1, TOP6BL, AC073333.1, SLC25A28, ENSG00000246560, TRIM65, ENSG00000241661, ENSG00000257303, LINC02662, BAIAP2, ENSG00000273015, ENSG00000271949, RMI2, ENSG00000256073, ENSG00000230910, AC008060.2, COMMD5P1, SNORD2, AL357568.2, MITD1, ALCAM, RNFT1-DT, MFSD2A, C14orf119,
EPC1-AS1, NSMCE1, PREP-AS1, ZNF687-AS1, ARPC2, MCOLN1, FRMD6, POLR2L, WHAMMP4, ENSG00000226068, TBC1D9, TMEM126B, FGF10, MARCKS, PGAP6, SPPL2B, NKAIN3, SLC1A6, YARS1, AC211476.2, ROBO1, CLINT1, POU6F2, ATAD3A, CDC34,
PREX1, LINC02626, SUCLA2, PRMT6, CDIPTOSP, PKNOX2, DENND2A, HAS2, MPPED2, AL161729.1, LMBRD2, HINFP, TRAF3IP2-AS1, E2F3, MIR17HG, LRRC9, ATOH1, PLGRKT, EFNA2, RPL24, TIAM1-AS1, ENSG00000227248, AUTS2, ZNF295-AS1, TSPYL5,
SCARNA17, INTS13, RTF2, C6orf58, SLAIN1, LOC112267897, NEU1, ENSG00000225938, SERPINB8, UBE2L3, ENSG00000279275, SHOC1, CLEC17A, HYAL2, FN1, TAGLN3, TRIM29, OR1L1, SLC12A2-DT, PNN, AC106789.1, HNRNPUL2, PIGL, SYCP2, RNU4-1,
RBFOX2, SLC5A2, RNVU1-15, ENSG00000223745, ENSG00000263535, ZNRD2, TMED9, H2AC20, CBLN3, WDR46, ARL4A, POLR3A, PIK3CA, TARS1, RINT1, CFAP210, AC092675.2, AVPI1, ENSG00000214439, RPS12, CMAHP, NUDT5, H2BC20P, FMO5, ATF4,
WRNIP1, FOXL2NB, ARHGEF2-AS2, P4HA2, IMMP1L, SLC9A3, RTF1, TMEM134, SPIRE2, AL359878.1, ENSG00000186047, DNAL1, LOC105372165, AC126696.1, SRI, HELQ, GRID1, HEY1, ZNF805, GHRH, TOX, ATXN1L, FAM27C, PTENP1, AC108868.2,
CENPN, C4orf33, CREBBP, TRMT44, FGD1, GLIS3, DDHD1, C4BPB, PCDHGB7, CBX6, ENSG00000253455, CACNA1A, AP003900.1, ZNF697, R3HCC1L, ENSG00000267184, PLXNB2, ARL5B, MIR3684, ENSG00000272277, DDX46, PCDHA8, ABO, TCL1A, RAD51D,
DEK, EFCAB11, JPT2, TNKS, EOLA2, ENSG00000259357, OAZ2, RNU6-913P, IFNAR1, SPAG9, LINC01336, GPSM3, BUB1B, LINC01504, LIN37, TTL, RICTOR, DERL1, CDC42EP1, ENSG00000268858, DARS2, RBM15, RNA5S8, RHBDL3, IGKV2-23,
MRPS26, ZNF792, ARHGAP39, RPS11, YTHDF3, ARL6IP1, CCN1, TUBG1, BRCA1, PAFAH2, CTNNBL1, AL691403.2, BCAR1, ENSG00000271474, PACC1, ADAMTS10, AC068134.2, BRMS1, APH1A, RASSF7, JRKL, DYNC1LI2, SSTR3, GART, IZUMO4,
RERE, RN7SL1, ENSG00000255439, FAM117A, TCTN1, VEPH1, AC127496.5, MDC1, VIRMA, OVOL2, GCN1, NIFK, FAM110B, NUB1, SLC39A13, MAP1B, LRFN4, LARP7, ESCO1, CCNL2, PARP4, LOH12CR2, NDUFS7, PURB, CASD1,
ENSG00000279103, SLC12A7, USP54, WDR5B-DT, NMBR, MTRR, ENSG00000218672, ORC6, UBN1, KIF2A, H4C4, TLE4, STAG1-DT, SNORD115-18, CIDECP1, FAM76A, ENSG00000279209, RANBP6, TRAF7, ENSG00000240429, CHAC2, ZFAND1, LOC105371956, SGCA, COX6C,
RPL23AP18, NCBP3, SMDT1, EEFSEC, SLC25A15, PPM1D, PWWP2B, SNORD115-39, CORIN, NOL7, MARK4, PTPN9, DNAJC8, TMEM69, ACSS3, COL22A1, ENSG00000137843, HOXB8, GOLGA8B, ABCC13, DZANK1, CRELD1, LOC102724178, ENSG00000233189, WNT3A,
PREPL, AC018730.1, CNPY2, BMS1P4, SHTN1, PITPNM1, XKR5, DYNLL1, ALOXE3, LOC112268411, PAH, ATG4D, TMCC2, OSR2, DOCK1, JKAMP, ATRN, CEP19, RNA5SP501, ALDH1A2, EMCN, HTR7P1, H3P30, RNF216, SYDE2,
GSTO2, NDUFB2, GOLGA2, AL691432.2, ACTA2-AS1, RGS10, VAV3-AS1, CHTF18, SNORD12C, BASP1, COX16, SNRPD1, RRP1B, DEGS1, AC016813.1, CAP1P2, ZNF563, ENSG00000224897, QPRT, DPH6, ENSG00000225205, TMEM43, CES1, MBOAT2, RAB35-AS1,
CRX, EHF, PEX13, ZNF844, QNG1, SNRPB, AC009509.2, ENSG00000215840, AC010745.2, DDR1, AC010654.1, ROBO2, AC148477.4, TET2, SERPINB9, NAP1L3, TIMP1, DDX54, ENSG00000278200, YTHDC2, ENSG00000226853, MIR3181, ENSG00000144455, AC010319.3, CANX,
ARF1, AC009097.4, BRF2, VXN, LINC00640, CST3, TRPM7, ZNF565, ENSG00000259031, MIR6814, PPP2R5E, ZNF688, TADA2A, BMPR1A, GNL1, AC245140.2, KMT5B, RFPL3, CNN3, FXR2, ENSG00000169084, ENSG00000260927, HMGN4, ENSG00000237719, TMEM126A,
KCNK2, RAB39A, CRY1, RPL8, JCHAIN, TMEM263-DT, EPB41L4A, TMPRSS5, RFTN2, ZCCHC14, MT-TT, ENSG00000273961, LOC124904411, H1-2, HELZ, CHAC1, RAB40C, EIF4B, LNC-RHL1, TNKS2-DT, AC011500.3, ENSG00000254483, MICOS10, FBXL19-AS1, RFX2-AS1,
ENSG00000279271, ENSG00000260219, RNA5SP139, ZNF396, SYPL1P2, AL359182.1, CASP2, AK7, ENSG00000271666, NTF4, ENSG00000228512, GSK3B, OTUB2, AL139099.2, FTCD, DDX11L17, AL450345.1, LEFTY1, PSG8, AC026726.1, ZNF33B, AC004637.1, IDE, STRADB, GSTO1,
CCDC18, AL160291.1, WIPI1, NXPH1, UBIAD1, SNHG16, PSMG2, PXN-AS1, AL583722.2, ZNF529-AS1, MRPS12, SIL1, LYRM1, PCDH7, SURF4, LIPE, ENSG00000280417, GIN1, CENPX, LINC00339, WDR7, ZNF268, NGFR, GOT1, SMG8,
LCE1B, RAB4A, PITPNM2, GTF2I-AS1, SNHG3, ZNF654, AC129510.1, RNY1, ARHGAP42, RPH3A, EIF1, PAM, FAM66C, PDP2, LOC105372988, OBSCN, ZNF493, CLSTN3, ANKRD52, ENSG00000283554, CEP131, CHD5, POLR2J3-UPK3BL2, ILK, HOXA5,
ENSG00000217786, ENSG00000239600, C1orf174, ELAC1, PDLIM7, QRICH1, AL023584.2, ENSG00000228146, MAP3K20-AS1, ZSCAN29, FRMPD2, NIPAL1, SFSWAP, AMDHD2, AL139286.2, ENSG00000275646, VPS13D, PSD2-AS1, AC009133.4, FADS2, RBM14, ENSG00000206828, TMEM71, ENSG00000225857, AHRR,
CECR2, ALDOA, ZNF619, MICAL1, S1PR3, LARP6, DBIL5P2, ATP1B1, ENSG00000270604, SLC35D1, ENSG00000237436, MTUS1, PRKRIP1, ENSG00000254333, TNS2, RPL7AP8, ENSG00000250523, SPATA6, FLJ30679, LONP1, ENSG00000264589, LINC01508, RPL4P4, PSMA2, AC114488.3,
ENSG00000232046, TMEM39B, PFDN4, CEP83-DT, GLYCTK, ZNF85, RIPOR3, TLE6, STPG1, ENSG00000233672, THRAP3, AC005785.1, LCA5, DGKH, AC106892.1, SH3BP5-AS1, ENSG00000158169, SRSF2, SLC25A14, FLCN, UBE2I, UQCC1, RGS12, HEPHL1, CIP2A,
LIMA1, CIPC, AC138932.2, INAFM1, ENSG00000227887, TMEM139, ZNF252P, POLR2C, SEPTIN4-AS1, RPL11, FADS1, SYF2, NRDE2, AC010883.1, ANKK1, FOXS1, ENSG00000259164, CYP46A1, SH3GLB1, SLC17A9, ENSG00000233509, PNPT1, ORM2, TECR, TNRC6C,
CCT8, MAEA, SLC25A45, SRCIN1, PHF6, VPS33A, ASAP3, ITGAE, CNP, MAN1A2, ENSG00000277422, MINDY4, CYP2R1, BICRAL, LARGE1-AS1, AC026471.3, POM121, ZC3H14, UBE2N, PAQR6, ENSG00000241946, KHK, CENPK, ZER1, AP003025.1,
REPIN1, SBF2, PXDC1, AL139412.1, RBMS3, DGKE, TMEM156, ENSG00000277809, KCTD5, TMC5, ENSG00000275198, CEP104, SNX2, SLC35G1, BEND7, AF129408.1, KIF4A, HSCB, LINC01159, SNHG20, COIL, RPL35AP10, RPL23AP7, KLF10, ANKRD36B,
TRIM49B, TUBGCP4, ENSG00000274760, ASIC1, ADO, WNK4, ENSG00000261002, MAP4K3-DT, ENSG00000260735, ENSG00000240790, ENSG00000261614, PSD3, ZNF503, ENSG00000279781, UBQLN4, ENSG00000245322, RBMS1, SEC23B, APAF1, DGLUCY, DCAF15, RRS1-DT, ZSCAN31, KCNK6, DDX3X,
IFITM1, IL15RA, DPH7, DNAJC5B, MED25, NEDD9, AL049870.3, TENM4, MARS2, MIR4256, SNCA, SYTL2, MIR1305, DNAJA1, RPS9P3, NPRL2, H1-9P, GPRC5B, ARPP19, CTR9, ARMCX5-GPRASP2, OR5M5P, AC106873.1, MYO9A, PDZD7,
STKLD1, RASSF8-AS1, PMFBP1, SNX4, SACK1D, ZNF343, USP33, RBSN, MLX, SEC14L1, TLK2, EIF2B2, RTN4IP1, ZNF311, ANK3, DVL3, AC098850.2, KCNS3, PKMYT1, ENSG00000230617, SMUG1, TMEM209, AC008543.5, SNUPN, LAYN,
C10orf67-AS1, EVA1A, REV1, PPFIA2, PIP4P2, SLC39A14, RFKP2, NTRK2, NSMCE2, THAP8, DTYMK, H3P15, ACO2, SLC17A4, PWWP3A, MYLIP, Z99774.1, ALYREF, RANBP1, ARG2, TTC5, PIP5K1C, AC022034.4, FSIP1, FOXRED2,
DLC1, AL133268.3, DDB2, FLVCR1, SSH1, LRFN5, NDUFB5, MIR5197, MED4, NUP85, NHLRC1, WDR36, UBA6, AC003991.1, IL5, MYRF, UBE3B, ANKRD20A3P, PRXL2B, LOC105369147, MPST, NEMP2-DT, FOXN1, MROH6, KDM4B,
CEP76, ZNF460, TSNAX, CEP85L, MACC1-AS1, TUBA3FP, CIMIP6, MOSPD3, EML2, DCTN2, HDAC9, KMT2E, AL359715.1, LOC105372705, RPS25, BCL6B, FZD8, MEX3C, AHI1, ZNF549, MIR4512, ARHGAP40, SMIM10L2A, CIMIP5, AC120498.9,
SLC25A10, TSLIG2, YBX3, BARX2, RNF167, ENSG00000226007, GTF2I, SDCCAG8, PIK3C2B, FOXJ1, FASTKD2, ELMO2, MTND2P8, NAA60, KLHL32, C12orf60, ENSG00000255330, PRCD, YIPF6, RECQL5, RERGL, AC018558.1, PMF1-BGLAP, WNK1, TCOF1,
GALNT4, RSBN1, NUDT16L2P, ATXN7L3, AHCYL1, PRMT5-DT, ENSG00000267737, TCEA1, UBALD1, AL353708.3, C19orf38, HERC2, CCNI, MBTPS1, BRIX1, CDK5R2, GINM1, ZNF629, KPNB1, KDM5C, MT-TR, ZDHHC23, ZNF746, NMRK1, LITAF,
RPS27A, ENSG00000271040, NFS1, CCDC178, VPS50, GOLPH3L, RNF103-CHMP3, PDE6D, ZCCHC24, AL590822.1, ADAT2, KDM2B, POLR2E, PPOX, AL109945.1, SUGP1, CYP1B1-AS1, UNC119, ENSG00000236325, METTL2B, C17orf114, FANCA, ENSG00000278050, ISG20L2, EMC7,
AC117383.1, BOP1, ZNF8-DT, UBE4B, LINC00106, CLDN1, PDE5A, LRRC8C-DT, CARMIL3, TYW3, NTMT1, ERO1A, PFN1, PANK4, DBN1, C7orf25, RNF138, ZNF319, TNS3, AL357078.1, ACACB, ENSG00000232702, AC091588.1, KDM4D, TPR,
RELA, LNP1, AC126177.3, ACVR2B, ENSG00000226330, NBPF26, CIRBP-AS1, RPL19, TCF19, ENSG00000215154, GNB1-DT, EXOC8, PTBP3, ENSG00000277324, PLCXD1, PUS1, STK4, ELP4, MRPL30, SLC4A10, SLC46A1, PIM1, AC027307.1, FIZ1, TEK,
RBM23, CIZ1, ROCK1P1, TTC19, NFU1, DHX34, RNF10, TRIR, SLC52A2, RTN2, AC087289.2, MCU, TBC1D8, IRF1, FAM133B, TM7SF2, DBNL, ZRANB3, SHROOM2, GAGE13, VLDLR-AS1, AP1AR, CA13, PTPRG-AS1, TIPIN,
RRM2B, RHOH, ENSG00000229534, EIF4BP4, H2BC8, PNO1, SLC25A29, MTR, SEC22B, TMEM120A, BAZ2B, AL512625.2, ZNF542P, COL4A2, SEC31A, CHID1, TMEM68, AC073896.4, ENSG00000227398, LINC00114, SQLE-DT, ENSG00000214559, SEC23A-AS1, ELP1, NCOA4,
PIMREG, DCAF7, CDK2AP1, EIF4G1, STAP1, ENSG00000267422, HMGB3, USP14, BAG1, PEX5, ISM1, RPL23AP85, ENSG00000278487, DUSP3, SOX8, PDE3B, POLE4, EPC1, HIF1A, LINC01044, DZIP3, CCDC77, LOC105371597, SH3BP4, ENSG00000279881,
EEF1AKMT2, ZBTB44-DT, CWC27, HSPE1, STARD4-AS1, ANKHD1-DT, PCOLCE-AS1, ENSG00000260233, GTF2IRD2, AC008608.2, AC104985.1, ENSG00000234717, AL138767.1, FZD1, MAGED2, ZNF331, BNC1, AP1S1, SUSD6, MIR9-1HG, ENSG00000279334, LINC00933, GUF1, EXOC5, ERCC5,
ENSG00000277524, SUN1, DBP, REEP3, MRPL4, ANKDD1B, AC245014.3, SPC25, ENSG00000215067, CDC50A, CRACR2B, TRAPPC2B, AOPEP, RPS18, FZD2, ENSG00000198106, HSPA13, ENSG00000280432, GNA13, SERF2, AUP1, BAIAP3, CCNH, ABCD3, METRN,
FXR1, PDAP1, ENSG00000278966, C9orf78, ENSG00000228948, ZDHHC11, SETMAR, GALK1, AXIN2, DTX2P1-UPK3BP1-PMS2P11, OR4K1, SNN, AC015912.3, NELFB, DAD1, HPS5, AL135905.1, SECISBP2L, NAA40, ZNF34, ADGRL1, CACNA1E, ZBTB11-AS1, LINC01132, SERPINA3,
SLC35G2, KAT6B, IQCB1, TGFBR1, PPP4R2, MEF2C-AS2, ENSG00000276386, RACK1, SFR1, CPLANE1, POLR1H, ZEB1, ENSG00000233099, ENSG00000280893, B4GALNT2, APTR, SNHG31, GIHCG, BCAN, ENSG00000249319, BCLAF1, C5orf24, PES1, AL645608.8, AL359258.2,
MICU2, PAWRP1, ENSG00000230084, ENSG00000233058, CLPX, ALKBH8, SUGT1P1, ENSG00000260274, ZFHX4, HOOK2, TMX1, GCC2, TAF1, YPEL2, ENSG00000259493, PALM2AKAP2, PDC-AS1, AC012313.7, ZFTRAF1, TSPAN31, CDCA5, AC107029.2, AC020765.2, ACOT7, MYT1L,
CCND2-AS1, RNF141, TLCD3A, GPCPD1, RNF146, RLF, AC078909.1, HBM, ENSG00000225513, ENSG00000257155, ENSG00000258539, HNRNPUL2-BSCL2, ZNF101P2, IFIT1, AC092653.1, GTF2H1, DNAJB2, CAMSAP1, HK2, ENSG00000283411, PRKAG1, PPP2R2A, AL353803.4, EXTL2, CUL2,
ENSG00000281721, MAD2L1BP, NDUFB9, ANAPC1, AF213884.3, DDX17, NRBF2, DEUP1, PJVK, RBM22P4, LOC105375826, TOP2A, SHC4, MIR3165, PHF20L1, SPCS2, SNORA73A, SIAH1, DCK, AC089999.1, SLC39A10, TUBB4B, PGAM1, RPL6P3, SLC35B1,
MAP1LC3B, CCT4, ADPRM, SCIN, LOC101927040, PKN1, ATP5MK, MACF1, AL132711.1, LGR4-AS1, ARFGAP3, RPRD1B, ZBTB40, SCRT1, ATP2A1-AS1, OTUB1, ARL3, LOC107984948, RELL1, UBA2, POGLUT2, RNASE4, KHDC1-AS1, ENSG00000263620, RPS6KL1,
TNIK, ACAT1, RPS4XP16, USF3, RASA4, PIAS4, MRPS35, RNU11, ENSG00000279491, SRSF9, BID, IFT70A, ENSG00000277013, AL049775.3, AC087239.1, AC114814.1, FBXO32, ENSG00000267750, CAMSAP2, GRIPAP1, RAPH1, PPIB, STK36, HRAS, GALNS,
EN2-DT, LINC03011, TRADD, SLC25A16, MAP2K7, SH3RF2, PTGR2, DNM2, LINC01117, ENSG00000267228, AL020996.1, ZC3H18, RNU6-772P, NEK9, ABCB11, KLHDC10, THAP11, ENSG00000256206, DDX6, CYB561, ENSG00000254635, PPIAP65, TOMM34, TMEM230, AK6,
DGAT2, ROR1, FUNDC2, PICK1, DDX52, CLEC18B, MELTF, RNPC3-DT, MYORG, LINC02225, AC113194.1, NRIP1, NACAD, GPR161, OPHN1, FAM227B, GLG1, ENSG00000183929, TMUB1, AL513314.1, ENSG00000279840, ENSG00000261427, PRSS21, ADSL, DTD2,
ZNF235, MBNL2, PNKP, WWP2, OTULIN, LRP4, RFFL, SLC39A3, LINC03008, RAB7B, ENSG00000223428, SLC41A3-AS1, WDR25, SUZ12, SESN3, RNA5SP290, ATL2, AC026369.2, ZNF165, CDIP1, HSD17B10, MTMR12, NHERF1, JMJD1C, TMEM237,
GCSHP2, THUMPD3-AS1, MAPRE3, BRINP3-DT, ENSG00000235677, FBXW2, NDUFB3, ZNF620, LOC124900476, TOR1AIP2, SOX9, ZNF69, CASC3, ENSG00000237004, FBXO11, RPL13, ANKRD9, SH2D5, LOC105376588, ZCCHC18, ENSG00000275945, NCBP2, KRAS, TOX4, PRDM4,
WNT1, CDKN1A, LBH, ENSG00000256591, TNRC6B, ENSG00000224727, NIP7, ERICH1, WIPF2, FGFR1, LINC02880, WWC3, LRRC73, ABT1, NAA20, ENSG00000248528, DAPK3, TGIF2-RAB5IF, SDF4, P2RX6, ENSG00000204352, MKRN2, MSL2, SEC24D, AC004771.4,
ZNF560, CDH7, HSF1, SDSL, IGSF9, AC104036.1, ENSG00000259642, SMG1P3, CACTIN, ENSG00000260101, CISH, RAPGEF6, NOC3L, DLGAP5, TMED5, GNB4, MIR6722, ENSG00000254860, MAT2B, KCTD3, MEA1, MRPS31P5, RNU6-9, PLOD2, ZCCHC9,
IST1, SHKBP1, UFL1, FAM13B, UBQLN1, CAP1, ENDOU, ZNF428, VANGL1, ENSG00000226324, IGHV8-51-1, EMC10, NUMA1, IP6K2, BBS7-DT, PACS1, AP001363.2, PREX2, HSF5, STX18-AS1, POGLUT3, NLN, BNIP2, ENSG00000258636, CDKN2B-AS1,
AL022157.1, CDS2, DYNLRB1, ENSG00000279806, GLIDR, TXNL4A, ZNF222, GAP43, MSH2, INTS4, FAM120C, AC008403.3, LINC02052, TTF1, ENSG00000224570, ENSG00000229785, IKBIP, DUSP28, RCC2, EXOG, GTF2IRD2B, ENSG00000233797, ANKUB1, KCNJ4, NOAZFP,
UQCC3, COPS3, COX16P1, MCPH1-DT, ENSG00000252139, IGFBP4, ENSG00000255254, LOC100288637, AC011815.1, HNRNPH1, ENSG00000231304, CDC42EP3, AC114321.1, RIC8B, AC009061.1, ARPC5L, KMT2C, ARHGEF1, S100A2, UBTF, RBM14-RBM4, ENSG00000228791, HMMR, RNA5SP283, DEPDC1B,
RRAGA, RPS28, ENSG00000237054, ZNF793-AS1, RHOB, ENSG00000239569, PRIMA1, ATP6AP1-DT, MIR618, PRAG1, OXCT2P1, WDSUB1, ENSG00000253665, RBM45, GATA2, SPRYD4, KCNA3, MRPS7, UBQLN1-AS1, NUDT10, CNTNAP1, MAPK10, SNORA16A, ERV3-1, RAG2,
MARCHF2, SUGP2, LINC01625, ENSG00000278954, LOC105378933, CIMIP2C, EYA1, TMEM234, THBS4, MVB12B, ANO4, TMEM62, AL162724.1, TAF6, C8orf58, AC111170.1, ZNF300, ACTR5, KRR1, ATF6, DCHS2, ENSG00000249599, ENSG00000248676, CYB561A3, ST3GAL3,
AC090360.1, AC007336.2, SETD9, MCTS2, SLC5A3, CENPE, COL27A1, LHFPL6, GPR63, POU3F2, ATF7-AS1, AC090138.1, SLC20A2, RAB18, ENSG00000276141, TMCC1-DT, SHLD1, SV2C, SMG1P5, RNU1-100P, B3GALT5-AS1, ENSG00000262304, CDC5L, BZW1-AS1, CAPG,
SPRY1, WASHC2C, ENSG00000183688, UACA, C1orf21-DT, AVPR1A, COL6A2, ZNF211, AC005786.2, ISYNA1, SPIN2B, MPC1, ZNF622, CHODL, CA11, PGR, CHD1L, SERTAD3, ADAM28, AMOT, WDR55, NLK, LIG1, CDK6-AS1, NUDT6,
SPAG1, CFAP221, CNEP1R1, CFAP20, LEPROT, CDK10, CPE, POLE2, STUB1, PTPRZ1, PPP1R3D, CHMP2B, ACTG1, AC006157.1, LOC105371240, PPP4R3A, SNORD114-9, TOP2B, PEG13, TWSG1-DT, CITED2, ZDHHC3, SAP30, SLC15A3, ZNF512B,
SFRP2, EFR3B, TMEM41B, KCTD2, HSD17B7, MXD1, SLC9A8, P3H4, AC078850.2, LAMTOR1, HNF4A, TNKS2, RFNG, ZNF613, BRD1, NDUFV3, FANCM, CKAP5, XPR1, YLPM1, YJU2, AAK1, SPATA24, COL4A6, BCL7A,
ULBP2, GATAD2A, AL354811.1, AC132872.1, GRM3, PRAF2, ZNF66, PABPC1L, PRKAG2, ENSG00000273541, OSBPL5, PARPBP, PDE1A, EFHD1, ALG9, FBXW10B, ANKLE2, LINC01709, SLC68A1, ENSG00000124593, HYMAI, ZNF780B, TIMELESS, PDCD2L, HYOU1,
MACIR, GREB1, AL627230.4, LINC02523, TEF, MIR219A2HG, TMEM248, ZHX1-C8orf76, MIR2117HG, AMOTL2, MED15, AC233280.1, ZBTB12, URGCP, RNU12, AC104623.1, ENSG00000235051, LCORL, ADGRA3, S1PR1, SKIDA1, ZNF248, MIR4733, ENSG00000235282, ENSG00000196295,
AC004594.1, RAI14, ZPBP, PUM3, KDM2A, ZNF266, TIPE1, ATOH8, KPNA6, VGLL4, SFRP5, NUP50-DT, ZDHHC9, REV3L, AC104123.1, CHPF, ENSG00000254732, ENSG00000227540, FGFRL1, LRATD2, RILP, RETREG2, ENO1P1, RPPH1, ENSG00000229582,
FRAT1, ENSG00000251368, PSMC3IP, C8orf74, KIF1B, PRIMPOL, HNRNPA3, ZFP41, BRAP, SCGB3A1, SLC16A2, TOB1, NPM2, FSTL3, CAMKK1, DRC8, LUC7L2, ATP13A1, SLC43A1, ARMC3, AC100778.3, FNTA, GOLM2, PYURF, TPP1,
PPP2R2D, GSTA4, STON2, HDHD5, LYPD1, AL354861.3, TSKU, PABIR1, DUSP22, FAM131A, HSPA4L, ATP6V1H, ENSG00000231770, TMEM145, ENSG00000233108, ZNF614, ARGLU1, LIPG, SNRNP40, EYA4, RBM39, KSR1, LSM4, TDO2, COG3,
NCAPD2, PDE8A, FBXW8, ACAP2, ENSG00000272911, SEH1L, ENSG00000266950, LRP2BP, SINHCAF, TOMM22P2, RAMAC, ZNF787, FAM171B, GSEC, BMP2K-DT, MTBP, SZRD1, IL5RA, ENSG00000225446, LOC100420580, EBLN3P, VEZT, LINC01572, ZBTB44, AKT1,
PGLS-DT, CLIP2, B3GNT5, CYRIB, ADAM10, MIR3177, DBNDD2, AC008115.3, FGD6, ENSG00000243167, ENSG00000257052, DCAF13, AC008572.1, AC093249.2, STXBP4, ZAR1L, PCNX3, PAXBP1-AS1, SLC22A2, SGO1, STX6, DRD1, HORMAD1, LMBRD1, ENSG00000272381,
FLAD1, LOC122526780, CACNA2D1, CD82-AS1, WLS, LRRC49, ENSG00000263370, RPP40, ENSG00000227702, THAP10, ENSG00000280671, AP002815.1, C1orf74, NUF2, PLA2G10JP, ZNF75A, DLL1, TMEM38B, CDK11B, COA3, ADAMTS7P4, ENSG00000259774, MOB3A, ENSG00000272647, SSH2,
ZDHHC8, OXSM, ZHX1, NKX3-1, SLC49A4, ATG4C, ENSG00000280987, AL449423.1, FRS3, RN7SL242P, POLD1, ABCC5, DIMT1, ENSG00000272888, ENSG00000258491, AP1G1, RNA5SP215, MXI1, COMMD3-BMI1, NPTN, FANCD2P2, ACVR1C, AL132857.1, ACP2, ENSG00000253720,
LNPK, NECAP1, TAFA5-AS1, AGPS-DT, ABTB2, SPIN2A, SPOCK1, PCDHGC3, PDE7A, ENSG00000282855, ENSG00000234279, AC145285.6, DCAF11, AP000911.1, C2CD3, IL10RA, AC026471.1, TEN1, ARNT2-DT, LUC7L3, ENSG00000004866, ZNF225-AS1, PMS1, C4orf17, LSG1,
C1orf53, PARP2, UBAP2L, KCNC3, SPMAP2, MTCL2, FAM135B, SIN3B, DNAJC17, DNPEP, RAB5B, CAPRIN2, WDR12, PIGB, TLN2, RYK, LOC100289230, ZFP14, FAM43A, ENSG00000237631, SSC5D, TDRD3, NACA4P, ANGPTL5, ADD2,
RARS2, GPR160, ANO6, RNF130, AGTPBP1, WDR27, CXXC5, LOC107984643, RNU6-921P, C8G, CFAP410, ARL10, SF3A3, ZNF234, AL592114.3, RPL10L, RPS2P46, CFAP99, AC254629.1, RAB30, SLC12A5, ABALON, GATB, NSMAF, ENSG00000259238,
PAAF1, AL353804.2, SMIM30, PGRMC2, MMS22L, FTH1, MARCHF5, CSNK1A1, UNC79, EVA1B, ENSG00000259580, DMAC2L, BCHE, NEBL, ICMT-DT, PEX3, ENSG00000196096, RN7SL333P, ALKBH4, AIMP2, TRAPPC13, RBMS3-AS3, ACER3, TK2, MIR4449,
MIR4258, CACNG7, RAB3IP-DT, STARD3, ENSG00000235042, CCT2, MZF1, ARHGEF7-AS2, ENSG00000232970, DENND2B, TPPP, ASS1, PDIA5, PRRX1, PTPN22, ENSG00000272525, RBM17, LOC124904687, TIPARP, C2CD4A, NSMF, NSUN5, IGF2BP2, LGALSL, GEMIN8,
RNF24, ENSG00000250913, AP001269.4, INO80C, NR3C1, PTDSS1, ZNF717, GAS5, C1QBP, ENSG00000229520, RPE, CARD8-AS1, ANKRD36C, ENSG00000258090, SCHIP1, MYL6B, KRABD2, LOC124900314, MARS1, BTG2-DT, GMFB, KRT10, PRRT2, ZNF778-DT, UVRAG,
STRIP2, DHCR7, CT66, AC119868.2, UBE2E1, METTL2A, STAM-DT, MIR762HG, DTX3, MED20, ENSG00000119812, ENSG00000250166, ZIK1, RPGRIP1L, FBXO36, DSN1, CDCA2, SIGMAR1, EEF1G, DMAC2, RPL27A, COMMD3, MHENCR, NEK5, SPECC1L,
RPL26, SLC4A8, ENSG00000251123, MIR6867, COQ7-DT, LINC01275, ICE1, ATP5PO, BORA, ENSG00000274688, TPD52, TBC1D19, NEGR1, SF3B2, COMTD1, APTX, ENSG00000235790, NKIRAS2, KRTAP6-1, H4C2, PPP1R3B, C6orf136, ENSG00000227038, MADD, SNAP47,
PTPN11, ENSG00000250536, LIN28B-AS1, PABIR2, RALA, ACVR2B-AS1, VPS26A, AASDH, ENSG00000105889, TBC1D31, IGSF21, ZNF646, PGGT1B, GLT8D1, PIWIL1, USP5, MIR6876, TTC28-AS1, RN7SKP175, ENSG00000176700, LRSAM1, NUDT19, IQCF3, ENSG00000151611, COL6A1,
FNDC3B, HOXA7, ENSG00000233639, NRL, YKT6, LINC02987, AC006483.2, ADAMTSL1, PYGO1, CREB1, RNA5SP298, PHF1, ENSG00000283659, FLT4, SF3A1, KIFC1, CTXN3, LINC01775, C1RL, BRSK2, CCNG2, ZNF839, FOXO4, DGCR8, SNHG25,
PRDM6-AS1, AL157831.2, ENSG00000270745, LMO7, TPD52L1, DLG2, MTCH1, NOL10, RNF19A, SLC38A7, MRPS2, LOC105377603, ENSG00000266969, RSRP1, PHLDB2, RNF44, RPL31P23, YIPF1, KCMF1, AC068205.2, TRAPPC2, VCPKMT, EPC2, SLITRK3, TMTC3,
POLD2, CHMP7, HDX, PAK1IP1, MPDZ, CXCL11, BEST1, PLEKHH1, MAOA, L3HYPDH, CASZ1, ATG13, QPCT, MALSU1, PIGF, HGH1, STOML1, PAIP1, XPOTP1, C1orf198, ZNF395, MYD88, PGM2L1, AK4P5, INPP1,
FAM133A, ZCCHC2, MIR6853, RPS3AP1, SNORD13D, TFRC, ARHGEF39, LOXL3, PRKD3, AL049597.2, MYO3A, EGFR, FBXO15, CADM2, PRPF38B, ARHGEF15, PPP2CB, SETDB1, DEPDC7, ENSG00000237193, RPS21, ENSG00000280440, ENSG00000279030, Vault-3, PROSER2,
WNT9B, TAOK1, LLPH, PPIL2, AC127002.2, CDC7, DZIP1L, MICB, TUBB8P5, ENSG00000279641, PROX1, UBXN2B, MYL4, CCZ1B, SENP6, FHDC1, ANXA2R, AC096711.2, RN7SKP114, BTN3A1, VAV2, ENSG00000255198, RNU6-826P, POLB, ZNF486,
CSTF1, ENSG00000233705, FAM78B, SDCBP2, POLR3GL, BBS12, ZNF579, CCDC169-SOHLH2, POLD4, NOTCH2NLA, PRR23A, CCDC69, AL121672.3, MAK16, TPRG1, STPG4, SSPN, HIPK1, ENSG00000283138, EED, STRN4, NME5, KMT5C, POLR2J2, GPM6A,
SH3PXD2B, NR6A1, ENSG00000258568, LINC01902, ENSG00000166272, LINC02790, ENSG00000267375, HEXIM1, RNA5SP325, ANKS6, CTNNB1, AL731577.2, TTC36-AS1, RNH1, DNAI1, PYM1, IRF8, TM2D1, RMDN3, ENSG00000255236, SCN1A, ENSG00000263958, MNT, MYNN, ENSG00000255267,
FLII, CCS, TAF7, LINC01315, RHOT1, ZNF704, CYP2T1P, LARS1, AGO3, ENSG00000230185, DDHD1-DT, KIF2C, TNFAIP2, WDR20, RNF170, LMX1B-DT, OXTR, ENSG00000247735, RND2, ITPKB, SMIM20, KAZALD1, LOC112267977, BLTP3B-DT, NALT1,
PGK1, LEMD2, MOB4, PPM1K-DT, LYSMD3, BRME1, ENSG00000253434, WWOX, ENSG00000277782, CLASP2, UBTD2, CHD6, EEF1D, SEC16A, AC126755.3, ORMDL1, KDELR2, SP100, ALG2, ENSG00000256632, LIAS, AL109741.3, TRIM3, MRPL1, ZNF12,
MIR3939, CDCA7L, LIM2, DSE, ERVK3-1, EMP1, MIR4727, RBM6, UNK, DCD, KCNQ2, MYSM1, LYRM4, FGF14-AS2, SNAI3-AS1, MT-RNR1, CLK2, ACAP3, CDK19, HACD2, PTOV1, MAIP1, PTPRG, TNNC2, B3GALNT1,
CCDC88C-DT, PAFAH1B3, NKAP, ZNF17, RPS7, DTNB, PSMA6, TMEM18, ENSG00000260774, FBF1, FAM135A-AS1, ENSG00000261487, PFDN2, ENSG00000122872, PHOSPHO2, MED19, MMRN2, CDK5RAP2, NDUFA9, STEAP4, ENSG00000261970, SEC24C, PPP1CA, TNFRSF14, AC009118.2,
ENSG00000255921, FBXO45, ZNF91, FOXD3, XKR6, NUS1, ZNF816, PMF1, PAGE3, ENSG00000257489, BPTF, ANKRD10, LCLAT1, ENSG00000279237, SIRT7, SLC25A44, LINC03025, CFAP418-AS1, LOC124900192, CROCCP2, HNRNPC, APOOL, MEIG1, JARID2, SYNGR4,
INSM2, ABHD16A, GGCT, PON2, SUSD1, ZNF701, EIF3J, TIMM44, HACE1, EXOC3L2, ZNF511-PRAP1, OIP5-AS1, SC5D, NDRG4, TPT1P5, RGL1, AC104170.2, GGNBP2, FABP5P5, ADCY9, TCN2, EXPH5, CRYZL1, OLIG1, C8orf82,
AC104506.1, CCDC127, ALKBH2, SNORA26, PEAK1, FLNC-AS1, CEP112, SNRPD3, SAPCD1, IPO8, ZNF316, ENSG00000279749, SERINC1, CCT6A, AC242426.2, EIF3G, MIR325HG, HAUS5-DT, INTS3, EIF3M, SNORD58A, CP, CLCN1, SETP11, ENSG00000267858,
MYOC, TFIP11, DNAJB5-DT, ENSG00000257920, PISD, CLUL1, SRPK1, MTOR, MIR1289-1, TGFB2, MAPK8, CNOT3, ENSG00000231536, LINC01145, TAF10, ENSG00000186448, AP5M1, AC013565.3, ENSG00000227543, ENSG00000270177, GCAT, PCF11, PAPSS2, ABCF2, CLHC1,
SPATA32, FKRP, ENSG00000272969, TADA2B, RWDD1, INPP5A, LGR5, FAM86C1P, AC022784.3, LINC01903, FAM174B, PODXL, MT-TE, NUP42, SAXO2, ENSG00000226783, CFAP69, ENSG00000270761, SNORD49A, UBE2S, LINC03053, IKZF3, ZNF19, CRTC3-AS1, CCDC13,
USP3-AS1, NCAPG, TRPC1, ENSG00000279142, GPM6B, ACBD7, URGCP-MRPS24, ENSG00000227775, OSBP2, CHD4, SIVA1, AC016738.1, WEE1, CLDN11, TNFRSF1A, ENSG00000253603, ENSG00000258465, NUP98, MYO1C, MTTP, ESYT1, FNTB, TPD52L2, ESYT2, TOP1MT

Factor: CHD8 (chromodomain helicase DNA binding protein 8)
